Organism: Mus musculus
Source: Alliance of Genome Resources disease annotations
Evidence codes: IEA electronic annotation; TAS traceable author statement

Associated genes (1):
- Mesp2 (mesoderm posterior 2): implicated via orthology, IEA based on MESP2 (Hsa) | implicated, TAS (Mesp2<tm4Ysa>) PMID:23238123

Disease: spondylocostal dysostosis 2
A spondylocostal dysostosis that has material basis in homozygous or compound heterozygous mutation in the MESP2 gene on chromosome 15q26.1.
Identifier: DOID:0112362
Synonyms: MESP2-RELATED CONDITION; SCDO2; spondylocostal dysostosis 2, autosomal recessive; spondylocostal dysostosis type 2
Parent terms: is a Spondylocostal Dysostosis, Autosomal Recessive
